Cell type: Surface mucous or pit cell, Stomach, Gastric Cancer
Species: Mus musculus
Database: CellMarker 2.0
Papers: Modelling hereditary diffuse gastric cancer initiation using transgenic mouse-derived gastric organoids and single-cell sequencing. The Journal of pathology 2021 (PMID 33797756)
Tissue: Stomach
Condition: Gastric Cancer

Marker genes (1):
- Muc5ac (mucin 5, subtypes A and C, tracheobronchial/gastric): experiment (PMID 33797756)
